# nuclear migration (GO:0007097)

Organism: Drosophila melanogaster
Source: FlyEnrichr library GO Biological Process GeneRIF Predicted zscore
Set type: genes predicted for the term from their co-expression with genes already linked to it

Genes (9):
- BubR1 (Bub1-related kinase)
- cos (costa)
- emb (embargoed)
- Iswi (Imitation SWI)
- Klp61F (Kinesin-like protein at 61F)
- pav (pavarotti)
- snama (something that sticks like glue)
- Spc105R (Spc105-related)
- sti (sticky)
